GO term: melanosome organization
Species: Sus scrofa
Database: Gene Ontology annotations
Description: A process that is carried out at the cellular level which results in the assembly, arrangement of constituent parts, or disassembly of a melanosome. A melanosome is a tissue-specific, membrane-bounded cytoplasmic organelle within which melanin pigments are synthesized and stored.
Identifier: GO:0032438
Synonyms: melanosome organisation
Parent terms: is a pigment granule organization
Child terms with annotated genes: melanosome assembly (4)
Aspect: biological process
Evidence codes: IBA biological aspect of ancestor; IEA electronic annotation; ISS sequence or structural similarity

Genes annotated directly (4):
- PIKFYVE (phosphoinositide kinase, FYVE-type zinc finger containing): involved in, IBA; IEA
- APOE (apolipoprotein E): involved in, IEA; ISS
- AP3B1 (adaptor related protein complex 3 subunit beta 1): involved in, IBA; IEA
- PMEL (premelanosome protein): involved in, IBA; IEA

Genes annotated directly: involved in, IBA (4):
TYRP1, BLOC1S4, F1SG22, A0A286ZZS9

Further genes annotated to more specific terms (4):
ABCB6 HPS1 RAB32 RAB38
